GO term: vacuolar acidification
Species: Caenorhabditis elegans
Database: Gene Ontology annotations
Description: Any process that reduces the pH of the vacuole, corresponding to an increase in hydrogen ion concentration.
Identifier: GO:0007035
Parent terms: is a intracellular pH reduction
Child terms with annotated genes: lysosomal lumen acidification (7)
Aspect: biological process
Evidence codes: IBA biological aspect of ancestor

Genes annotated directly: involved in, IBA (9):
- F02E9.1 (Vacuolar ATPase assembly protein VMA22)
- spe-5 (V-type proton ATPase subunit B 2)
- unc-32 (V-type proton ATPase 116 kDa subunit a 1)
- vha-12 (V-type proton ATPase subunit B 1)
- vha-14 (V-type proton ATPase subunit D)
- vha-16 (V-type proton ATPase subunit)
- vha-5 (V-type proton ATPase 116 kDa subunit a 2)
- vha-6 (V-type proton ATPase 116 kDa subunit a 3)
- vha-7 (V-type proton ATPase 116 kDa subunit a 4)

Further genes annotated to more specific terms (7):
snpn-1, vha-1, vha-13, vha-15, vha-18, vha-2, vha-9
